Cannabis Dependence
Homo sapiens, DisGeNET, all sources

UMLS: C0006870
Class: Mental or Behavioral Dysfunction

Score 0.3 or more (18):
- CNR1 (cannabinoid receptor 1)
- FAAH (fatty acid amide hydrolase)
- DRD2 (dopamine receptor D2)
- GABRA2 (gamma-aminobutyric acid type A receptor subunit alpha2)
- PENK (proenkephalin)
- ABCB1 (ATP binding cassette subfamily B member 1)
- ADRA1A (adrenoceptor alpha 1A)
- HCRT (hypocretin neuropeptide precursor)
- NRG1 (neuregulin 1)
- ANKK1 (ankyrin repeat and kinase domain containing 1)
- AKT1 (AKT serine/threonine kinase 1)
- CALM1 (calmodulin 1)
- CALM2 (calmodulin 2)
- CAMK2B (calcium/calmodulin dependent protein kinase II beta)
- SCARB1 (scavenger receptor class B member 1)
- FDFT1 (farnesyl-diphosphate farnesyltransferase 1)
- APOL2 (apolipoprotein L2)
- GCC1 (GRIP and coiled-coil domain containing 1)

Score 0.1 to 0.3 (1):
ANKFN1

Score below 0.1, mostly text-mined (21):
CRP, MGLL, ADH1C, ADRA2B, BDNF, BRS3, CNR2, EDNRA, FKBP5, GPR42, HTR1A, PDYN, SSTR4, WAS, CHRNA6, LPAR2, CLOCK, WASF2, CXCR6, ACKR3, AICDA
